Set: Catalytic Activity, Acting on a tRNA (GO:0140101)
Species: Homo sapiens
Database: Enrichr library GO Molecular Function 2026
Set type: genes annotated to a Gene Ontology molecular function
Resource: http://www.geneontology.org/

Genes (57):
- ADAD1 (adenosine deaminase domain containing 1)
- ADAD2 (adenosine deaminase domain containing 2)
- ADAR (adenosine deaminase RNA specific)
- ADARB1 (adenosine deaminase RNA specific B1)
- ADARB2 (adenosine deaminase RNA specific B2 (inactive))
- ADAT1 (adenosine deaminase tRNA specific 1)
- ALKBH1 (alkB homolog 1, histone H2A dioxygenase)
- ALKBH7 (alkB homolog 7, RNA demethylase)
- ANG (angiogenin)
- ANKZF1 (ankyrin repeat and zinc finger peptidyl tRNA hydrolase 1)
- BCDIN3D (BCDIN3 domain containing RNA methyltransferase)
- CDK5RAP1 (CDK5RAP1 mitochondrial tRNA methylthiotransferase)
- CDKAL1 (CDKAL1 threonylcarbamoyladenosine tRNA methylthiotransferase)
- DTWD1 (DTW motif tRNA-uridine aminocarboxypropyltransferase 1)
- DTWD2 (DTW motif tRNA-uridine aminocarboxypropyltransferase 2)
- DUS1L (dihydrouridine synthase 1 like)
- DUS2 (dihydrouridine synthase 2)
- DUS3L (dihydrouridine synthase 3 like)
- DUS4L (dihydrouridine synthase 4 like)
- ELAC1 (elaC ribonuclease Z 1)
- ELAC2 (elaC ribonuclease Z 2)
- ELP3 (elongator acetyltransferase complex subunit 3)
- ETF1 (eukaryotic translation termination factor 1)
- FTO (FTO alpha-ketoglutarate dependent dioxygenase)
- GATB (glutamyl-tRNA amidotransferase subunit B)
- LCMT2 (leucine carboxyl methyltransferase 2)
- MRPL58 (mitochondrial ribosomal protein L58)
- MTFMT (mitochondrial methionyl-tRNA formyltransferase)
- MTRFR (mitochondrial translation release factor in rescue)
- NAT10 (N-acetyltransferase 10)
- NT5C3A (5'-nucleotidase, cytosolic IIIA)
- OSGEP (O-sialoglycoprotein endopeptidase)
- OSGEPL1 (O-sialoglycoprotein endopeptidase like 1)
- PTRH1 (peptidyl-tRNA hydrolase 1 homolog)
- PTRH2 (peptidyl-tRNA hydrolase 2)
- PUS1 (pseudouridine synthase 1)
- PUS10 (pseudouridine synthase 10)
- PUS3 (pseudouridine synthase 3)
- PUSL1 (pseudouridine synthase like 1)
- QRSL1 (glutaminyl-tRNA amidotransferase subunit QRSL1)
- QTGAL (queuosine-tRNA galactosyltransferase)
- QTMAN (queuosine-tRNA mannosyltransferase)
- QTRT1 (queuine tRNA-ribosyltransferase catalytic subunit 1)
- RPUSD1 (RNA pseudouridine synthase domain containing 1)
- SEPSECS (Sep (O-phosphoserine) tRNA:Sec (selenocysteine) tRNA synthase)
- THG1L (tRNA-histidine guanylyltransferase 1 like)
- TRDMT1 (tRNA aspartic acid methyltransferase 1)
- TRIT1 (tRNA isopentenyltransferase 1)
- TRMT13 (tRNA methyltransferase 13)
- TRMT5 (tRNA methyltransferase 5)
- TRMT9B (tRNA methyltransferase 9B (putative))
- TRMU (tRNA mitochondrial 2-thiouridylase)
- TRNT1 (tRNA nucleotidyl transferase 1)
- TRPT1 (tRNA phosphotransferase 1)
- TYW2 (tRNA wybutosine-synthesizing protein 2)
- TYW3 (tRNA-yW synthesizing protein 3 homolog)
- TYW5 (tRNA-yW synthesizing protein 5)
